Organism: Drosophila melanogaster
Source: Alliance of Genome Resources curated wild-type expression

Genes expressed here (8):
- ovo (ovo): (embryonic stage 13, RNA in situ) PMID:7935398
- Delta (delta): (embryonic stage, RNA in situ) PMID:16453806
- Lim3 (Lim3): (embryonic stage 13, RNA in situ) PMID:15385159; (embryonic stage 12, RNA in situ) PMID:15385159; 3 more
- crb (crumbs): (embryonic stage, protein expression) PMID:2344615
- ab (abrupt): (embryonic stage, in situ reporter) PMID:7498790
- NetB (Netrin-B): (embryonic stage 13, immunohistochemistry) PMID:8780646
- Fas2 (Fasciclin 2): (embryonic stage 13, immunohistochemistry) PMID:15385159
- Ret (Ret oncogene): (embryonic stage 16, RNA in situ) PMID:11158593; (embryonic stage 15, RNA in situ) PMID:11158593; 3 more

Further genes annotated to more specific terms (85):
- ac (achaete)
- Ae2 (Anion exchanger 2)
- amon (amontillado)
- AP-2alpha (Adaptor Protein complex 2, alpha subunit)
- aPKC (atypical protein kinase C)
- ase (asense)
- ATP7 (ATP7)
- beat-IIa (beaten path IIa)
- bib (big brain)
- btsz (bitesize)
- CG10479 (uncharacterized protein)
- CG11696 (uncharacterized protein)
- CG12239 (uncharacterized protein)
- CG15522 (uncharacterized protein)
- CG1698 (uncharacterized protein)
- CG17544 (uncharacterized protein)
- CG4476 (uncharacterized protein)
- CG5849 (uncharacterized protein)
- ChAT (Choline acetyltransferase)
- Ddc (Dopa decarboxylase)
- dimm (dimmed)
- dmrt93B (doublesex-Mab related 93B)
- dmrt99B (doublesex-Mab related 99B)
- Dr (Drop)
- drl (derailed)
- Dscam1 (Down syndrome cell adhesion molecule 1)
- dysf (dysfusion)
- E(spl)m8-HLH (Enhancer of split m8, helix-loop-helix)
- E(spl)mdelta-HLH (Enhancer of split mdelta, helix-loop-helix)
- E(spl)mgamma-HLH (Enhancer of split mgamma, helix-loop-helix)
- Ets65A (Ets at 65A)
- Fer1 (48 related 1)
- fkh (fork head)
- Fmo-2 (Flavin-containing monooxygenase 2)
- fuss (fussel)
- gcl (germ cell-less)
- GEFmeso (Guanine nucleotide exchange factor in mesoderm)
- Gfrl (Glial cell line-derived neurotrophic family receptor-like)
- Gr43a (Gustatory receptor 43a)
- Gsc (Goosecoid)
- heca (headcase)
- Idgf4 (Imaginal disc growth factor 4)
- ImpE2 (Ecdysone-inducible gene E2)
- kn (knot)
- kon (kon-tiki)
- l(1)sc (lethal of scute)
- Lsp1gamma (Larval serum protein 1 gamma)
- Mipp1 (Multiple inositol polyphosphate phosphatase 1)
- Mmp2 (Matrix metalloproteinase 2)
- neur (neuralized)
- Ocho (ocho)
- onecut (onecut)
- Optix (optix)
- phyl (phyllopod)
- pk (prickle)
- Prdm13 (PR/SET domain 13)
- Pvf2 (PDGF- and VEGF-related factor 2)
- pxb (pxb)
- rau (rau)
- retn (retained)
- rl (rolled)
- S (Star)
- Sarm (Sterile alpha and Armadillo motif)
- sc (scute)
- scrib (scribble)
- Sdc (Syndecan)
- Sema1a (Semaphorin 1a)
- Shark (SH2 ankyrin repeat kinase)
- sick (sickie)
- sNPF (short neuropeptide F precursor)
- sNPF-R (short neuropeptide F receptor)
- so (sine oculis)
- SP1173 (SP1173)
- sprt (sprite)
- Sulf1 (Sulfated)
- Syn1 (Syntrophin-like 1)
- tal-1A (tarsal-less 1A)
- tal-2A (tarsal-less 2A)
- tal-3A (tarsal-less 3A)
- tal-AA (tarsal-less AA)
- tara (taranis)
- Traf4 (TNF-receptor-associated factor 4)
- trbl (tribbles)
- tup (tailup)
- twi (twist)

Structure: stomatogastric nervous system
A group of small, interconnected ganglia situated posterior to and between the two brain hemispheres and associated with the pharynx, esophagus and aorta.
Identifier: FBbt:00005096
Parent terms: is a organ system subdivision; part of central nervous system
Child terms with annotated genes: embryonic stomatogastric nervous system (74); embryonic/larval stomatogastric nervous system (18); proventricular ganglion (8); frontal ganglion (12); hypocerebral ganglion (20)
